Set: antigen processing and presentation of endogenous peptide antigen
Species: Homo sapiens
Database: Harmonizome dataset GO Biological Process Annotations
Description: The process in which an antigen-presenting cell expresses a peptide antigen of endogenous origin on its cell surface in association with an MHC protein complex. The peptide is typically a fragment of a larger endogenous protein which has been degraded within the cell. (Gene Ontology, GO_0002483)
Link: http://amigo.geneontology.org/amigo/term/GO:0002483
Set type: biological process
Association: gene-biological process associations from curated gene annotations
Measurement: association by literature curation

Genes (7):
- ABCB5 (ATP binding cassette subfamily B member 5)
- ERAP1 (endoplasmic reticulum aminopeptidase 1)
- ERAP2 (endoplasmic reticulum aminopeptidase 2)
- HLA-E (major histocompatibility complex, class I, E)
- TAP1 (transporter 1, ATP binding cassette subfamily B member)
- TAP2 (transporter 2, ATP binding cassette subfamily B member)
- TAPBP (TAP binding protein)
